CKMT2-AS1 (Homo sapiens): relations recorded in curated interaction databases

CKMT2-AS1 interacts with DDX39A (BioGRID) [PMID 32393512].